Organism: Homo sapiens
Source: DoRothEA, low-confidence levels D and E
Confidence scale: A (highest, curated) to E (lowest, predicted from motifs or co-expression)

Confidence E, positive mode of regulation (302):
TAF3, ZNF391, DNAJC19, PCM1, API5, PHAX, CLASP1, TERF1, HLTF, PABPC5, ZMYND11, KRIT1, NEDD1, SLAIN2, HTATSF1, HPF1, FAM120C, ASF1A, ZNF610, IFT74, KRR1, ZNF415, RHOT1, DENR, AASDHPPT,
BBX, CEP20, COPS2, ZNF329, FAM161B, KIAA0586, ZNF510, CDC23, ZFP28, SPIN1, MED21, ZNF615, CUL5, NKIRAS1, GET1, CEP68, DNAL1, ZNF879, BLZF1, CEP120, TSPYL4, SPRYD7, CUL2, ZNF25, ZNF225,
PCNX4, SEC22C, UBE2V2, UTP14C, RAD17, SAMTOR, ANKRD46, WDR47, R3HDM1, PCNP, PMS1, ZNHIT6, ESD, C11orf58, NFIA, MFF, ZNF45, EIF2AK2, GEMIN2, LIX1L, VIRMA, TYW3, CCDC90B, ACTR6, BBOF1,
IFTAP, TSEN15, KLHL7, THAP5, NEK1, ARB2A, MINDY3, HIKESHI, GPRASP3, ZNF470, CCDC91, CNOT4, MRPL1, SDHAF3, AFG1L, TBCE, GGPS1, ZNF568, CASP8AP2, DNAJC21, RPS6KC1, TAF9B, RBBP9, ICE2, STXBP4,
THAP9, PFN2, ZKSCAN5, GTPBP10, ISCA1, PEX12, ORC4, ZNF512, CCDC121, RAB11FIP2, FAM229B, MAP9, LARP7, PIGP, NSL1, EFCAB7, CEP97, AMZ2, PYGO1, TSHZ1, CBX1, RPRD1A, CEP63, ZNF677, GOPC,
BICRAL, LATS1, CCDC112, ZFP82, ABRAXAS1, UBE2Q2, BLOC1S5, METTL6, BBS7, RIC8B, RCHY1, KLHL20, NR3C1, NECTIN3, GCFC2, RNF180, SLAIN1, MBLAC2, MLH1, ZNF112, EXOC5, STYX, ZNF781, ARMC1, GALC,
ARMCX1, ZNF527, TMEM231, ZNF14, DIS3L, ZNF268, ZNF253, SP4, TERF2IP, ZNF382, MOCS2, DCAF17, SLF1, ZNF280D, PREPL, CIBAR1, PIBF1, WDR35, ZNF260, TMEM242, RAB23, RPP30, MTMR9, CLASP2, BBS10,
POLK, VTA1, GNPDA2, ZMYM4, NKAP, MTERF3, SLC4A1AP, CENPQ, WDCP, DNAJC24, THAP1, ZNF181, CDC40, ZNF461, CNOT7, C2orf42, HELQ, TRMT13, ARL14EP, AP5M1, LIN54, DCP1B, AP4S1, RNGTT, ZNF790,
IFT46, TMEM106B, IFT56, NAPEPLD, ATF7IP, ZNF829, PRIMPOL, RPAP3, GKAP1, DIPK2A, USP51, ZNF354C, ATG4C, SNRPN, ZNF180, USF3, NUDT21, ZNF583, AKAP11, ELP2, ZNF420, ZNF501, GTPBP8, FBXO8, ZNF471,
ALKBH8, BET1, RBM18, NXPE3, ZNF28, PFDN4, PSIP1, LANCL1, MTNAP1, CDADC1, ZNF585A, TRIM23, GIN1, HEATR6, ZNF146, ZNF626, TLK1, MGA, C2orf76, EXTL2, WDR41, PPP3CB, RFXAP, TRMT1L, DTWD1,
DNAI4, ORC3, LYRM7, XPO7, DBT, ZSCAN26, SUGT1, FAM20B, UBXN2B, PIP4P2, IFT38, ZNF322, NAA30, KATNAL1, EBAG9, NUCKS1, ZNF582, DEMA1, TOGARAM1, TFCP2, FXR1, PIP4K2B, ZNF426, ABI2, AGGF1,
TCFL5, MRPS31, APPBP2, FAM220A, VCF2, UPF2, ATG5, MKRN2, ERCC8, ARL6, TMEM67, ASB7, URI1, EID1, RAD51C, EFCAB6, KIAA1143, VPS50, LRRCC1, KLHDC10, FAM8A1, ZNF566, KIDINS220, ANAPC10, BMI1,
ZNF570, ICE1

Transcription factor: ZNF569 (zinc finger protein 569)
